MN1 (Homo sapiens): relations recorded in MSigDB transcription factor motif sets

MN1 has its expression controlled by CDC5L; CDX2; CEBPA; CEBPG; CRX; CUX1; DBP; FOXF2; FOXM1; GTF3A; LEF1; MEIS1; ONECUT1; PAX2; PAX4; SMAD3; SOX9; SP1.